Organism: Xenopus laevis
Source: Alliance of Genome Resources disease annotations
Evidence codes: IEA electronic annotation

Associated genes (2):
- cask.L (calcium/calmodulin-dependent serine protein kinase (MAGUK family) L homeolog): implicated via orthology, IEA based on CASK (Hsa)
- cask.S (calcium/calmodulin-dependent serine protein kinase (MAGUK family) S homeolog): implicated via orthology, IEA based on CASK (Hsa)

Disease: syndromic X-linked intellectual disability Najm type
A syndromic X-linked intellectual disability characterized by severe intellectual disability, microcephaly with pontine and cerebellar hypoplasia that has material basis in heterozygous mutation or deletion in the CASK gene on chromosome Xp11.
Identifier: DOID:0060807
Synonyms: intellectual developmental disorder and microcephaly with pontine and cerebellar hypoplasia; Mental Retardation and Microcephaly with Pontine and Cerebellar Hypoplasia; MICPCH; MICPCH syndrome; MRXSNA; syndromic X-linked mental retardation, Najm type
Parent terms: is a syndromic X-linked intellectual disability; is a microcephaly
